Organism: Saccharomyces cerevisiae S288C
Source: Gene Ontology annotations
Aspect: biological process
Evidence codes: IEA electronic annotation

Genes annotated directly (1):
- HAM1: involved in, IEA

GO term: nucleoside triphosphate catabolic process
The chemical reactions and pathways resulting in the breakdown of a nucleoside triphosphate, a compound consisting of a nucleobase linked to a deoxyribose or ribose sugar esterified with triphosphate on the sugar.
Identifier: GO:0009143
Synonyms: nucleoside triphosphate breakdown; nucleoside triphosphate catabolism; nucleoside triphosphate degradation
Parent terms: is a catabolic process; is a nucleoside triphosphate metabolic process
